# MEOX1 (mesenchyme homeobox 1)

Organism: Homo sapiens
Source: ChEA3 tissue library, upper GI
Content: genes co-expressed with the factor in samples of this tissue

Co-expressed genes (300):
P2RX2 HIGD1B KLF3P1 RPL23AP91 EMBP1 RPL12P24 MYO5BP3 COP1P1 RP11-142L4.3 RP11-351E7.2 KCTD9P5 RP11-582E3.4 RP11-463J7.3 ENPEP ZNF784 HMGA1P3 PLEKHA8P1 RPS24P13 RPSAP53 RPL3L ISM1 PCDHA6 RP11-777B9.4 SSX13P KB-1396H2.2
AC013267.1 MTCO1P53 CLBA1 RP11-130L8.3 RP11-1109M24.13 SALL3 CCL14 RNF113A REM1 OLIG2 RP1-191J18.65 SLC25A12 OIT3 RSPH10B2 FABP4 GREP1 HRH1 PRR18 KCNIP2 RBP7 TMEM88 IFT22 SNX12 GIMAP7 DIPK2B
OTX1 GJE1 TERT MVB12B RBM15 CAT ZCWPW2 NGF CLEC14A RP11-696L21.2 FLT1 RP11-756G12.1 LRRC43 CD1C ATP1B4 CCDC177 NME6 PTDSS2 SPIRE1 MTND2P5 PKD1L1 SOX1 GRIN2C ESAM PSMB8
FAM185A SLC25A4 LINC02572 HIGD1AP11 NPM1P8 ZNF276 OR7A15P C22orf46P TUBBP5 OR7E16P EMCN FAM86FP SLC25A5P8 C11orf97 KLHDC9 LSMEM1 ROBO4 RP11-1396O13.13 B4GALT2 RBBP8NL CD244 DKK4 MTND2P33 GABRD DDX3P2
HCCS RP11-734E19.1 CX3CR1 EVI5 RNGTTP1 MBLAC2 CIMAP1D MYL6P1 RP11-133N21.7 PI16 PON2 TMEM273 FOXE1 BCO1 TMEM215 MTND6P10 OR51E1 RAMP3 RP11-235D19.4 TXNP6 CD19 RP11-115A14.1 MCRIP2P2 AVPR2 GZMH
GNG11 RHBDD1 SH2D4A RPL5P18 OR6C5P ANKRD18DP ADIRF ANKRD49 APLNR PLVAP PLEKHS1 MTCO1P51 ZZZ3 CLIC1P1 TNFRSF4 DEFB106A MTND3P25 ENG RP4-635A23.4 OLFML2B RAMP2 RP11-77I22.4 JOSD2 SCGB2A1 CLRN3
HMHB1 DCT PALMD RP11-191A15.1 SUB1P3 CCDC3 PALM2AKAP2 IL17A AL138706.1 RP1-313L4.4 SGCA RP11-182N22.7 RP11-467J12.2 BGN DCAF8L1 FBXO16 MT1L FAM32A MTCO2P33 UBQLNL AC090505.5 GDF3 DCTPP1 AC114814.2 NEFH
RP11-673D15.7 AC018512.1 RPL23AP78 SLC25A1P1 CTD-2528L19.4 RP11-557C9.1 COX7A1 BOLA3P1 SEMA5B AC007000.10 AC098828.3 CLRN1 NOXRED1 SLC25A52 AP004290.1 RP11-29O6.2 MTCO1P47 TRGC2 S100A4 S100G RPL23AP29 EIF2S2P2 IL33 KCNK9 AC006042.8
MTND6P9 RP11-460N11.2 AC009414.1 MRPL40 RP11-551L14.7 RP11-340C20.3 MYL6P3 RP11-365O16.1 CATSPERH MT2A RP11-382J24.2 IGFBP7 CETP OR6C66P PPIAP1 AL031664.1 COX4I2 RP11-3K24.3 AC135999.2 RP11-40H19.1 AC002069.5 EPGN RP11-157L3.11 TGIF2LX RPS6P7
OR51C1 AC005740.4 ECSCR RRM2P2 RP3-382I10.3 AC093166.2 RP4-593A12.1 CASP12 ADHFE1 CATIP NPAP1P6 NR3C1 TIE1 NUDT12 HLA-DOB AC117947.1 NAPSB RP11-318G8.1 GCSHP5 RP11-461G12.2 COG4 SPATA31D5P LRRTM3 ATP5MGP3 GXYLT1
MYL6P5 SMYD4 RP4-570O12.2 RP11-16F15.2 TBC1D3P5 SIX1 ARHGAP29 VN1R46P PPIAP26 RPL23AP6 RER1 ECRG4 GOLGA6L1 LHFPL6 RPS5P3 PSMB7 REXO1L12P RP11-638I2.10 ANKRD65 TMEM147 CYP4F12 TREML1 OR5D17P SUGCT FANCD2P2
CR392000.1 CTSLP6 DPRXP1 RP11-520P18.1 STYXL1 CTC-339O9.2 CTD-2315A10.1 CD52 NDUFA5P2 RP11-471G13.5 CLIC5 SLC36A3 FCER1A LIMS4 ASPHD2 PPCS RPL23AP67 CTD-2049O17.1 OR6W1P HLFP1 CHAC2 IGHV1-45 GGTA1P RP11-346C16.4 COX6CP6
